Disease: Non-syndromic X-linked intellectual developmental disorder 114
Species: Rattus norvegicus
Database: Rat Genome Database disease ontology annotations
Description: A disease characterized by impaired intellectual development, agenesis of the corpus callosum, abnormal eye movement, and ataxia. Caused by hemizygous mutation in the SRPK3 gene on chromosome Xq28.
Identifier: DOID:9009260
Synonyms: Intellectual developmental disorder, X-linked 114; XLID114
Parent terms: is a non-syndromic X-linked intellectual disability
Evidence codes: ISO sequence orthology

Genes annotated directly (1):
- Srpk3 (SRSF protein kinase 3): ISO from OMIM; ISO from ClinVar PMID:25741868
